MRNIP (Homo sapiens): relations recorded in curated interaction databases

MRNIP interacts with ANKRD44 (BioGRID) [PMID 33961781]; DUSP23 (IntAct/BioGRID) [PMID 32296183]; EFHC1 (IntAct/BioGRID) [PMID 32296183]; EIF3E (IntAct/BioGRID) [PMID 32296183]; ENKD1 (IntAct/BioGRID) [PMID 32296183]; LRRK2 (IntAct) [PMID 24947832]; MIF (BioGRID) [PMID 35271311]; NUTF2 (IntAct/BioGRID) [PMID 32296183]; NXF1 (IntAct/BioGRID) [PMID 32296183]; PICK1 (IntAct/BioGRID) [PMID 32296183]; PKIA (IntAct/BioGRID) [PMID 32296183]; PSMB1 (IntAct/BioGRID) [PMID 32296183]; ZRANB1 (BioGRID) [PMID 35944360].